Organism: Bos taurus
Source: Gene Ontology annotations
Aspect: cellular component
Evidence codes: IEA electronic annotation; ISS sequence or structural similarity

Genes annotated directly (3):
- NEFL: located in, ISS; IEA
- CLDN11 (claudin 11): located in, IEA
- INA (internexin neuronal intermediate filament protein alpha): located in, IEA

GO term: neurofilament
A type of intermediate filament found in the core of neuronal axons. Neurofilaments are heteropolymers composed of three type IV polypeptides: NF-L, NF-M, and NF-H (for low, middle, and high molecular weight). Neurofilaments are responsible for the radial growth of an axon and determine axonal diameter.
Identifier: GO:0005883
Synonyms: type IV intermediate filament
Parent terms: is a intermediate filament; part of cytoplasm
